Macrophage, Salivary gland
Homo sapiens, CellMarker 2.0

Cell Ontology: CL:0000235
Papers: The differential immune responses to COVID-22 in peripheral and lung revealed by single-cell RNA sequencing. Cell discovery 2020 (PMID 33101705)
Tissue: Salivary gland
Condition: normal

Marker genes (3):
- FABP4 (fatty acid binding protein 4): experiment (PMID 33101705)
- FCN1 (ficolin 1): experiment (PMID 33101705)
- SPP1 (secreted phosphoprotein 1): experiment (PMID 33101705)
